# PMC5815852-elife-30842-fig2-data6.xls-up To 30 Mg kg-Unnamed 1

Organism: Homo sapiens
Source: Enrichr library Rummagene signatures
Set type: gene sets mined from supplementary tables of open-access papers
Resource: https://rummagene.com/

Labelled up (28):
CCL5, CCNG2, CD177, CHI3L1, CKB, CLEC6A, CSRP2, CTSG, DPP7, ELANE, FKBP11, GADD45B, GPX3, HDC, HINT2, HK3, HSD11B1, IGFBP6, IL1B, KRT14, MICOS10-NBL1, MMP9, NBL1, PGLYRP1, PLEK,
PYCARD, STBD1, UPK3B

Study: PMC5815852
